# Affective Disorders, Psychotic

Organism: Homo sapiens
Source: DisGeNET, all sources
Class: Mental or Behavioral Dysfunction

Score 0.3 or more (6):
COMT, SLC6A4, DAOA, IL1RN, MTHFR, HP

Score below 0.1, mostly text-mined (11):
- BDNF (brain derived neurotrophic factor)
- DISC1 (DISC1 scaffold protein)
- CRP (C-reactive protein)
- FKBP5 (FKBP prolyl isomerase 5)
- CXCL8 (C-X-C motif chemokine ligand 8)
- PRL (prolactin)
- SKAP2 (src kinase associated phosphoprotein 2)
- BCL2L10 (BCL2 like 10)
- DTNBP1 (dystrobrevin binding protein 1)
- PNLDC1 (PARN like ribonuclease domain containing exonuclease 1)
- SCZD12 (schizophrenia 12)

UMLS: C0001723
